Organism: Xenopus laevis
Source: Alliance of Genome Resources disease annotations
Further genes annotated only to more specific terms: 528
Evidence codes: IEA electronic annotation

Associated genes (6):
- app.L (amyloid beta precursor protein L homeolog): implicated via orthology, IEA based on APP (Hsa)
- app.S (amyloid beta precursor protein S homeolog): implicated via orthology, IEA based on APP (Hsa)
- mapt.L (microtubule associated protein tau L homeolog): implicated via orthology, IEA based on MAPT (Hsa)
- mapt.S (microtubule associated protein tau S homeolog): implicated via orthology, IEA based on MAPT (Hsa)
- rapgef3.L (Rap guanine nucleotide exchange factor 3 L homeolog): implicated via orthology, IEA based on RAPGEF3 (Hsa)
- rapgef3.S (Rap guanine nucleotide exchange factor 3 S homeolog): implicated via orthology, IEA based on RAPGEF3 (Hsa)

Disease: tauopathy
A neurodegenerative disease that has material basis in the pathological aggregation of tau protein in so-called neurofibrillary tangles (NFT) in the human brain.
Identifier: DOID:680
Synonyms: tauopathies
Parent terms: is a neurodegenerative disease
Child terms with annotated genes: Alzheimer's disease (530); progressive supranuclear palsy (8)
